Set: PRCC
Species: Homo sapiens
Database: Enrichr library BioPlex 2017
Set type: proteins that physically interact with the named protein or belong to its complex
Resource: http://bioplex.hms.harvard.edu/

Genes (11):
TKTL2, F11, CRNKL1, BCAM, FAF1, CARM1, BRME1, FKBP9, HSPA9, BCAS2, WRAP73
